Organism: Mus musculus
Source: Enrichr library WikiPathways 2016
Set type: genes taking part in a curated pathway
Resource: http://www.wikipathways.org/index.php/Download_Pathways

Genes (10):
Tnfsf11, Pth1r, Slc17a2, Fgf23, Pth, Col1a1, Pdgfrb, Pdgfra, Bglap, Tnfrsf11b

Set: Osteoblast Mus musculus WP238
